# nuclear lamina

Organism: Danio rerio
Source: Gene Ontology annotations
Aspect: cellular component
Evidence codes: IEA electronic annotation

The fibrous, electron-dense layer lying on the nucleoplasmic side of the inner membrane of a cell nucleus, composed of lamin filaments. The polypeptides of the lamina are thought to be concerned in the dissolution of the nuclear envelope and its re-formation during mitosis. The lamina is composed of lamin A and lamin C filaments cross-linked into an orthogonal lattice, which is attached via lamin B to the inner nuclear membrane through interactions with a lamin B receptor, an IFAP, in the membrane.

Genes annotated directly (2):
- suv39h1b (SUV39H1 histone lysine methyltransferase b): located in, IEA
- suv39h1a (SUV39H1 histone lysine methyltransferase a): located in, IEA

Further genes annotated to more specific terms (1):
narf

Identifier: GO:0005652
Parent terms: is a cellular anatomical structure; part of nuclear envelope; part of nuclear periphery
Child terms with annotated genes: lamin filament (1)
